# amidophosphoribosyltransferase activity

Organism: Aspergillus nidulans FGSC A4
Source: Gene Ontology annotations
Aspect: molecular function
Evidence codes: IBA biological aspect of ancestor; IEA electronic annotation

Catalysis of the reaction: 5-phospho-beta-D-ribosylamine + L-glutamate + diphosphate = 5-phospho-alpha-D-ribose 1-diphosphate + L-glutamine + H2O.

Genes annotated directly (1):
- ANIA_10837 (amidophosphoribosyltransferase): enables, IBA; IEA

Identifier: GO:0004044
Parent terms: is a pentosyltransferase activity
